# KARPAS620

Organism: Homo sapiens
Source: Harmonizome dataset CCLE Cell Line Gene CNV Profiles
Set type: cell line
Association: gene-cell line associations by copy number variation of gene across cell lines
Measurement: copy number variation by microarray

cell line derived from haematopoietic_and_lymphoid_tissue (Cancer Cell Line Encyclopedia)

High copy number (54):
USP17L1 FAM66B MIR1226 MEAK7 DHX30 FBXW12 CAMP MIR4443 TREX1 CDC25A TMA7 PLXNB1 ATRIP CCDC51 LOC100132352 ZNF589 SMARCC1 MAP4 NME6 SPINK8 PFKFB4 SHISA5 TMEM231 CHST5 CNTNAP2
GAS6-DT GAS6 SWINGN LINC00552 GRK1 TMEM255B GAS6-AS1 ATP4B CHAMP1 SSX6P TFDP1 CDC16 UPF3A LAMP1 GRTP1 CUL4A DCUN1D2 SLC9D1 ADPRHL1 PROZ F10 F7 PCID2 RASA3 SERHL
SPACA5B SPACA5 RRP7A MCF2L

Low copy number (71):
SYNC RPL34-DT PRSS56 ATP6V0D1 CCDC85A TMEM52B DAB1 LRFN2 EDAR CACNB2 KLHL6 GBP3 JAML SLC15A5 LPA SYNE1 GABBR2 PPP1R9A MIR4417 SAXO1 NAA15 SMYD3 OR2T27 RUMY4 PPIAL4G
ANKRD20A12P TANC1 MIR4441 SORCS2 ACTR3BP2 FAM133DP FAF1 VAV2 OXR1 CDKN2C FAM95A SLIT3 GGT8P ANKRD20A8P LOC442028 TEKT4 MAL ZNF385D LOC654342 KCNIP3 PROM2 ZNF514 ZNF2 MRPS5 GALNTL6
TRIM43B GLIS3 GRIK2 TRIM43 FAHD2A SNRNP200 CIAO1 STARD7 TMEM127 STARD7-AS1 ITPRIPL1 DUSP2 ASTL ADRA2B GPAT2 FAHD2CP BRD9 LOC1720 NEURL3 ARID5A TMSB10
